Organism: Homo sapiens
Source: DIANA-TarBase v9

Targets supported by HITS-CLIP (33):
AGPAT4 BAG5 C1orf198 CBX1 CCNH CHD1 CSDE1 FAM135A FOXO3 GSPT2 ICA1L INTS7 LLGL2 MAPKAP1 METTL25 NAPB OSBPL1A PCSK1 PHF3 PHTF2 PLD3 REV3L RIPK1 RPS6 SEC24D
SENP5 SPTBN1 SRRM2 TBC1D9 TFAM TTC3 USP9X XPO1

microRNA: hsa-miR-5586-3p
